Organism: Rattus norvegicus
Source: Rat Genome Database disease ontology annotations
Evidence codes: ISO sequence orthology

Genes annotated directly (4):
- Adnp (activity-dependent neuroprotector homeobox): ISO from ClinVar PMID:25741868
- Cd163 (CD163 molecule): exacerbates, ISO PMID:31027316
- Cyp2r1 (cytochrome P450, family 2, subfamily r, polypeptide 1): ISO PMID:34906413
- Hsd11b1 (hydroxysteroid 11-beta dehydrogenase 1): ISO from CTD PMID:15199296

Further genes annotated to more specific terms (22):
Lep Fas Ctf1 Fadd Gucy2c Ppara Atp2a2 Slc2a9 Bcl2 Tlr2 Tp53inp1 Mttp Sirt3 Dyrk1b Prkci Lpl Neil1 Ppargc1a Cela2a Pparg Acsm3 Bax

Disease: Abdominal Obesity
A condition of having excess fat in the abdomen. Abdominal obesity is typically defined as waist circumferences of 40 inches or more in men and 35 inches or more in women. Abdominal obesity raises the risk of developing disorders, such as diabetes, hypertension and METABOLIC SYNDROME X.
Identifier: DOID:9007772
Synonyms: Central Obesity; Visceral Obesity
Parent terms: is a obesity
Child terms with annotated genes: abdominal obesity-metabolic syndrome (22)
